GO term: regulation of adenylate cyclase-activating G protein-coupled receptor signaling pathway
Species: Homo sapiens
Database: Gene Ontology annotations
Description: Any process that modulates the frequency, rate or extent of an adenylate cyclase-activating G protein-coupled receptor signaling pathway.
Identifier: GO:0106070
Synonyms: regulation of adenylate cyclase-activating G-protein coupled receptor signaling pathway
Parent terms: is a regulation of G protein-coupled receptor signaling pathway
Regulates: regulates adenylate cyclase-activating G protein-coupled receptor signaling pathway
Child terms with annotated genes: positive regulation of adenylate cyclase-activating G protein-coupled receptor signaling pathway (7); negative regulation of adenylate cyclase-activating G protein-coupled receptor signaling pathway (14)
Aspect: biological process
Evidence codes: IBA biological aspect of ancestor; IMP mutant phenotype

Genes annotated directly (3):
- RACK1 (receptor for activated C kinase 1): involved in, IMP (has input PDE4D) PMID:20819076
- MRAP2 (melanocortin 2 receptor accessory protein 2): involved in, IBA
- MRAP (melanocortin 2 receptor accessory protein): involved in, IBA

Further genes annotated to more specific terms (17):
- PDE4B (phosphodiesterase 4B)
- MGRN1 (mahogunin ring finger 1)
- ATP2B4 (ATPase plasma membrane Ca2+ transporting 4)
- AGRP (agouti related neuropeptide)
- APLP1 (amyloid beta precursor like protein 1)
- PRKCA (protein kinase C alpha)
- NOS1 (nitric oxide synthase 1)
- PDE4D (phosphodiesterase 4D)
- GSK3A (glycogen synthase kinase 3 alpha)
- CRTC3 (CREB regulated transcription coactivator 3)
- PDE3B (phosphodiesterase 3B)
- ASIP (agouti signaling protein)
- PDE3A (phosphodiesterase 3A)
- PDE2A (phosphodiesterase 2A)
- POMC (proopiomelanocortin)
- GNAI2 (G protein subunit alpha i2)
- NRXN1 (neurexin 1)
